ornithine transport
Gallus gallus, Gene Ontology annotations

The directed movement of ornithine, 2,5-diaminopentanoic acid, into, out of or within a cell, or between cells, by means of some agent such as a transporter or pore.

Identifier: GO:0015822
Parent terms: is a amino acid transport; is a carboxylic acid transport; is a nitrogen compound transport
Child terms with annotated genes: L-ornithine transmembrane transport (5)
Aspect: biological process
Evidence codes: IEA electronic annotation

Genes annotated directly (3):
- SLC25A29 (solute carrier family 25 member 29): involved in, IEA
- SLC7A1 (solute carrier family 7 member 1): involved in, IEA
- SLC7A6 (solute carrier family 7 member 6): involved in, IEA

Further genes annotated to more specific terms (3):
- LACAAT2L (low affinity cationic amino acid transporter 2-like)
- SLC7A2 (solute carrier family 7 member 2)
- SLC7A3 (solute carrier family 7 member 3)
